Gene list: GOBP_EPITHELIAL_CELL_MATURATION
Species: Mus musculus
Database: MSigDB 2026.2.Mm, GO biological process
Description: epithelial cell maturation
Exact source: GO:0002070

Members (18):
- Akr1b1 (aldo-keto reductase family 1 member B)
- Esr2 (estrogen receptor 2 (beta))
- Fem1b (fem 1 homolog b)
- Foxa1 (forkhead box A1)
- Gja1 (gap junction protein, alpha 1)
- Gpat4 (glycerol-3-phosphate acyltransferase 4)
- Hif1a (hypoxia inducible factor 1, alpha subunit)
- Hoxa5 (homeobox A5)
- Hoxb13 (homeobox B13)
- Kcne1 (potassium voltage-gated channel, Isk-related subfamily, member 1)
- Pgr (progesterone receptor)
- Rfx3 (regulatory factor X, 3 (influences HLA class II expression))
- Six3 (sine oculis-related homeobox 3)
- Tfcp2l1 (transcription factor CP2-like 1)
- Tgfb1 (transforming growth factor, beta 1)
- Tmem79 (transmembrane protein 79)
- Tmigd1 (transmembrane and immunoglobulin domain containing 1)
- Xbp1 (X-box binding protein 1)
